Organism: Homo sapiens
Source: miEAA, GO Annotations indirect mature

microRNAs (37):
hsa-let-7b-5p hsa-miR-1-3p hsa-miR-101-3p hsa-miR-101-5p hsa-miR-105-5p hsa-miR-124-3p hsa-miR-1247-5p hsa-miR-1323 hsa-miR-136-5p hsa-miR-138-5p hsa-miR-140-5p hsa-miR-145-5p hsa-miR-199a-5p hsa-miR-206 hsa-miR-3194-3p hsa-miR-329-3p hsa-miR-335-5p hsa-miR-338-5p hsa-miR-362-3p hsa-miR-3714 hsa-miR-3910 hsa-miR-4691-5p hsa-miR-4793-5p hsa-miR-495-3p hsa-miR-506-3p
hsa-miR-515-5p hsa-miR-5196-3p hsa-miR-519e-5p hsa-miR-524-5p hsa-miR-548o-3p hsa-miR-5691 hsa-miR-592 hsa-miR-615-3p hsa-miR-6792-3p hsa-miR-6805-3p hsa-miR-6884-3p hsa-miR-8485

microRNA set: renal vesicle induction (GO:0072034)
